Phenotype: vegetative growth: normal rate (part 4 of 5)
Species: Candida albicans SC5314
Database: Candida Genome Database phenotype annotations
Description: Growth under standard culture conditions (liquid or solid media).

Genes whose perturbation gives this phenotype, continued:
- HEX3: repressible, homozygous diploid, large-scale survey, under repressive conditions PMID:34764269
- HFD1: repressible, homozygous diploid, large-scale survey, under repressive conditions PMID:34764269
- HGC1: repressible, homozygous diploid, large-scale survey, under repressive conditions PMID:34764269
- HGT12: null, homozygous diploid, systematic mutation set, liquid synthetic complete medium PMID:20543849
- HGT6: null, homozygous diploid, systematic mutation set, liquid synthetic complete medium PMID:20543849
- HGT8: null, homozygous diploid, systematic mutation set, liquid synthetic complete medium PMID:20543849
- HIR2: repressible, homozygous diploid, large-scale survey, under repressive conditions PMID:34764269
- HLJ1: repressible, homozygous diploid, large-scale survey, under repressive conditions PMID:34764269
- HMA1: null, homozygous diploid, systematic mutation set, liquid synthetic complete medium PMID:20543849
- HMO1: repressible, homozygous diploid, large-scale survey, under repressive conditions PMID:34764269
- HPC2: repressible, homozygous diploid, large-scale survey, under repressive conditions PMID:34764269
- HPD1: null, homozygous diploid, systematic mutation set, liquid synthetic complete medium PMID:20543849
- HQD2: null, homozygous diploid, systematic mutation set, liquid synthetic complete medium PMID:20543849
- HRK1: repressible, homozygous diploid, large-scale survey, under repressive conditions PMID:34764269
- HRT1: repressible, homozygous diploid, large-scale survey, under repressive conditions PMID:34764269
- HSP104: repressible, homozygous diploid, large-scale survey, under repressive conditions PMID:34764269
- HSP21: repressible, homozygous diploid, large-scale survey, under repressive conditions PMID:34764269
- HST7: repressible, homozygous diploid, large-scale survey, under repressive conditions PMID:34764269; null, homozygous diploid, systematic mutation set, liquid synthetic complete medium PMID:20543849
- HSX11: null, homozygous diploid, systematic mutation set, liquid synthetic complete medium PMID:20543849
- HWP2: repressible, homozygous diploid, large-scale survey, under repressive conditions PMID:34764269; null, homozygous diploid, systematic mutation set, liquid synthetic complete medium PMID:20543849
- HYR1: null, homozygous diploid, systematic mutation set, liquid synthetic complete medium PMID:20543849; repressible, homozygous diploid, large-scale survey, under repressive conditions PMID:34764269
- HYR3: null, homozygous diploid, systematic mutation set, liquid synthetic complete medium PMID:20543849; repressible, homozygous diploid, large-scale survey, under repressive conditions PMID:34764269
- HYR4: null, homozygous diploid, systematic mutation set, liquid synthetic complete medium PMID:20543849
- IFA14: null, homozygous diploid, systematic mutation set, liquid synthetic complete medium PMID:20543849
- IFA21: null, homozygous diploid, systematic mutation set, liquid synthetic complete medium PMID:20543849
- IFD3: null, homozygous diploid, systematic mutation set, liquid synthetic complete medium PMID:20543849
- IFD6 (Ifd6p): null, homozygous diploid, systematic mutation set, liquid synthetic complete medium PMID:20543849
- IFF11: null, homozygous diploid, systematic mutation set, liquid synthetic complete medium PMID:20543849
- IFF4: null, homozygous diploid, systematic mutation set, liquid synthetic complete medium PMID:20543849; repressible, homozygous diploid, large-scale survey, under repressive conditions PMID:34764269
- IFF5: repressible, homozygous diploid, large-scale survey, under repressive conditions PMID:34764269
- IFF6: null, homozygous diploid, systematic mutation set, liquid synthetic complete medium PMID:20543849; repressible, homozygous diploid, large-scale survey, under repressive conditions PMID:34764269
- IFF8: null, homozygous diploid, systematic mutation set, liquid synthetic complete medium PMID:20543849
- IHD1: null, homozygous diploid, systematic mutation set, liquid synthetic complete medium PMID:20543849
- IME2: repressible, homozygous diploid, large-scale survey, under repressive conditions PMID:34764269
- IML1: repressible, homozygous diploid, large-scale survey, under repressive conditions PMID:34764269
- IML2: repressible, homozygous diploid, large-scale survey, under repressive conditions PMID:34764269
- IML3: repressible, homozygous diploid, large-scale survey, under repressive conditions PMID:34764269
- IMP1: repressible, homozygous diploid, large-scale survey, under repressive conditions PMID:34764269
- IMP2: repressible, homozygous diploid, large-scale survey, under repressive conditions PMID:34764269
- INO2: repressible, homozygous diploid, large-scale survey, under repressive conditions PMID:34764269
- INP51: null, homozygous diploid, systematic mutation set, liquid synthetic complete medium PMID:20543849
- IPK1: repressible, homozygous diploid, large-scale survey, under repressive conditions PMID:34764269
- IRE1: null, homozygous diploid, systematic mutation set, liquid synthetic complete medium PMID:20543849; repressible, homozygous diploid, large-scale survey, under repressive conditions PMID:34764269
- IRF1: null, homozygous diploid, systematic mutation set, liquid synthetic complete medium PMID:20543849
- IRS4: repressible, homozygous diploid, large-scale survey, under repressive conditions PMID:34764269
- ISC1: repressible, homozygous diploid, large-scale survey, under repressive conditions PMID:34764269
- ISU1: repressible, homozygous diploid, large-scale survey, under repressive conditions PMID:34764269
- ISW2: repressible, homozygous diploid, large-scale survey, under repressive conditions PMID:34764269
- JEM1: null, homozygous diploid, systematic mutation set, liquid synthetic complete medium PMID:20543849
- JJJ1: repressible, homozygous diploid, large-scale survey, under repressive conditions PMID:34764269
- KAR2: null, homozygous diploid, systematic mutation set, liquid synthetic complete medium PMID:20543849
- KAR4: null, homozygous diploid, systematic mutation set, liquid synthetic complete medium PMID:20543849
- KEX1: null, homozygous diploid, systematic mutation set, liquid synthetic complete medium PMID:20543849
- KEX2: null, homozygous diploid, systematic mutation set, liquid synthetic complete medium PMID:20543849
- KIC1: repressible, homozygous diploid, large-scale survey, under repressive conditions PMID:34764269
- KIN2: repressible, homozygous diploid, large-scale survey, under repressive conditions PMID:34764269; null, homozygous diploid, systematic mutation set, liquid synthetic complete medium PMID:20543849
- KIN3: repressible, homozygous diploid, large-scale survey, under repressive conditions PMID:34764269
- KIS1: null, homozygous diploid, systematic mutation set, liquid synthetic complete medium PMID:20543849; repressible, homozygous diploid, large-scale survey, under repressive conditions PMID:34764269
- KIS2: repressible, homozygous diploid, large-scale survey, under repressive conditions PMID:34764269
- KNS1 (serine/threonine protein kinase): repressible, homozygous diploid, large-scale survey, under repressive conditions PMID:34764269
- KRE5: repressible, homozygous diploid, large-scale survey, under repressive conditions PMID:34764269
- KRE62: null, homozygous diploid, systematic mutation set, liquid synthetic complete medium PMID:20543849
- KSP1: repressible, homozygous diploid, large-scale survey, under repressive conditions PMID:34764269
- KTR4: null, homozygous diploid, systematic mutation set, liquid synthetic complete medium PMID:20543849
- LCB4: repressible, homozygous diploid, large-scale survey, under repressive conditions PMID:34764269
- LEA1: repressible, homozygous diploid, large-scale survey, under repressive conditions PMID:34764269
- LEU2: repressible, homozygous diploid, large-scale survey, under repressive conditions PMID:34764269
- LEU3: repressible, homozygous diploid, large-scale survey, under repressive conditions PMID:34764269
- LHS1 (Hsp70 family chaperone): repressible, homozygous diploid, large-scale survey, under repressive conditions PMID:34764269
- LIP1: null, homozygous diploid, systematic mutation set, liquid synthetic complete medium PMID:20543849
- LIP10: null, homozygous diploid, systematic mutation set, liquid synthetic complete medium PMID:20543849
- LIP2 (Lip2p): null, homozygous diploid, systematic mutation set, liquid synthetic complete medium PMID:20543849
- LIP3: null, homozygous diploid, systematic mutation set, liquid synthetic complete medium PMID:20543849
- LIP4: null, homozygous diploid, systematic mutation set, liquid synthetic complete medium PMID:20543849
- LIP6: null, homozygous diploid, systematic mutation set, liquid synthetic complete medium PMID:20543849
- LIP7: null, homozygous diploid, systematic mutation set, liquid synthetic complete medium PMID:20543849
- LIP8: null, homozygous diploid, systematic mutation set, liquid synthetic complete medium PMID:20543849
- LRG1 (Lrg1p): repressible, homozygous diploid, large-scale survey, under repressive conditions PMID:34764269
- LRO1: null, homozygous diploid, systematic mutation set, liquid synthetic complete medium PMID:20543849
- LSC2 (succinate--CoA ligase (GDP-forming) subunit beta): null, homozygous diploid, systematic mutation set, liquid synthetic complete medium PMID:20543849
- LYS14 (Lys14p): repressible, homozygous diploid, large-scale survey, under repressive conditions PMID:34764269
- LYS143: repressible, homozygous diploid, large-scale survey, under repressive conditions PMID:34764269
- LYS144: repressible, homozygous diploid, large-scale survey, under repressive conditions PMID:34764269
- MAC1: repressible, homozygous diploid, large-scale survey, under repressive conditions PMID:34764269
- MAE1: repressible, homozygous diploid, large-scale survey, under repressive conditions PMID:34764269
- MAL2: null, homozygous diploid, systematic mutation set, liquid synthetic complete medium PMID:20543849
- MBP1: null, homozygous diploid, systematic mutation set, liquid synthetic complete medium PMID:20543849
- MDJ2 (Mdj2p): null, homozygous diploid, systematic mutation set, liquid synthetic complete medium PMID:20543849
- MDL1 (ATP-binding cassette permease): repressible, homozygous diploid, large-scale survey, under repressive conditions PMID:34764269
- MDL2: repressible, homozygous diploid, large-scale survey, under repressive conditions PMID:34764269
- MEC3: repressible, homozygous diploid, large-scale survey, under repressive conditions PMID:34764269; null, homozygous diploid, systematic mutation set, liquid synthetic complete medium PMID:20543849
- MED1: repressible, homozygous diploid, large-scale survey, under repressive conditions PMID:34764269
- MED15: repressible, homozygous diploid, large-scale survey, under repressive conditions PMID:34764269
- MED16: repressible, homozygous diploid, large-scale survey, under repressive conditions PMID:34764269
- MED18: repressible, homozygous diploid, large-scale survey, under repressive conditions PMID:34764269
- MED9: repressible, homozygous diploid, large-scale survey, under repressive conditions PMID:34764269
- MET32: repressible, homozygous diploid, large-scale survey, under repressive conditions PMID:34764269
- MET4: repressible, homozygous diploid, large-scale survey, under repressive conditions PMID:34764269
- MFALPHA: repressible, homozygous diploid, large-scale survey, under repressive conditions PMID:34764269
- MID1: null, homozygous diploid, systematic mutation set, liquid synthetic complete medium PMID:20543849
- MIG2: null, homozygous diploid, systematic mutation set, liquid synthetic complete medium PMID:20543849
- MKC1: null, homozygous diploid, systematic mutation set, liquid synthetic complete medium PMID:20543849
- MMS2: null, homozygous diploid, systematic mutation set, liquid synthetic complete medium PMID:20543849
- MMS22: repressible, homozygous diploid, large-scale survey, under repressive conditions PMID:34764269
- MNN13: null, homozygous diploid, systematic mutation set, liquid synthetic complete medium PMID:20543849
- MNN14: null, homozygous diploid, systematic mutation set, liquid synthetic complete medium PMID:20543849
- MNN15: null, homozygous diploid, systematic mutation set, liquid synthetic complete medium PMID:20543849
- MNN22: null, homozygous diploid, systematic mutation set, liquid synthetic complete medium PMID:20543849
- MNN47: null, homozygous diploid, systematic mutation set, liquid synthetic complete medium PMID:20543849
- MNS1: null, homozygous diploid, systematic mutation set, liquid synthetic complete medium PMID:20543849; repressible, homozygous diploid, large-scale survey, under repressive conditions PMID:34764269
- MNT1: null, homozygous diploid, systematic mutation set, liquid synthetic complete medium PMID:20543849
- MNT4: null, homozygous diploid, systematic mutation set, liquid synthetic complete medium PMID:20543849
- MRR1: repressible, homozygous diploid, large-scale survey, under repressive conditions PMID:34764269
- MRR2: repressible, homozygous diploid, large-scale survey, under repressive conditions PMID:34764269; null, homozygous diploid, systematic mutation set, liquid synthetic complete medium PMID:20543849
- MSB2: null, homozygous diploid, systematic mutation set, liquid synthetic complete medium PMID:20543849
- MSN4: repressible, homozygous diploid, large-scale survey, under repressive conditions PMID:34764269
- MSS116: repressible, homozygous diploid, large-scale survey, under repressive conditions PMID:34764269
- MTLA1: null, homozygous diploid, systematic mutation set, liquid synthetic complete medium PMID:20543849
- MTS1: null, homozygous diploid, systematic mutation set, liquid synthetic complete medium PMID:20543849
- MUC1: null, homozygous diploid, systematic mutation set, liquid synthetic complete medium PMID:20543849
- MUM2: repressible, homozygous diploid, large-scale survey, under repressive conditions PMID:34764269
- NAA20: repressible, homozygous diploid, large-scale survey, under repressive conditions PMID:34764269
- NAG1: null, homozygous diploid, systematic mutation set, liquid synthetic complete medium PMID:20543849
- NAP1: repressible, homozygous diploid, large-scale survey, under repressive conditions PMID:34764269
- NCE103: repressible, homozygous diploid, large-scale survey, under repressive conditions PMID:34764269
- NEO1: null, homozygous diploid, systematic mutation set, liquid synthetic complete medium PMID:20543849
- NGS1 (Ngs1p): null, homozygous diploid, systematic mutation set, liquid synthetic complete medium PMID:20543849
- NIK1 (Nik1p): repressible, homozygous diploid, large-scale survey, under repressive conditions PMID:34764269; null, homozygous diploid, systematic mutation set, liquid synthetic complete medium PMID:20543849
- NMD5: null, homozygous diploid, systematic mutation set, liquid synthetic complete medium PMID:20543849
- NPR1: repressible, homozygous diploid, large-scale survey, under repressive conditions PMID:34764269; null, homozygous diploid, systematic mutation set, liquid synthetic complete medium PMID:20543849
- NUC1: repressible, homozygous diploid, large-scale survey, under repressive conditions PMID:34764269
- NUE1: repressible, homozygous diploid, large-scale survey, under repressive conditions PMID:34764269
- NUP84: repressible, homozygous diploid, large-scale survey, under repressive conditions PMID:34764269
- OCA6: null, homozygous diploid, systematic mutation set, liquid synthetic complete medium PMID:20543849
- OFI1: null, homozygous diploid, systematic mutation set, liquid synthetic complete medium PMID:20543849
- OMA1: repressible, homozygous diploid, large-scale survey, under repressive conditions PMID:34764269
- OP4 (Op4p): null, homozygous diploid, systematic mutation set, liquid synthetic complete medium PMID:20543849
- OPI1: repressible, homozygous diploid, large-scale survey, under repressive conditions PMID:34764269
- OPI3 (bifunctional phosphatidyl-N-methylethanolamine N-methyltransferase/phosphatidyl-N-dimethylethanolamine N-methyltransferase): repressible, homozygous diploid, large-scale survey, under repressive conditions PMID:34764269
- OPT4: null, homozygous diploid, systematic mutation set, liquid synthetic complete medium PMID:20543849
- OPT6 (Opt6p): null, homozygous diploid, systematic mutation set, liquid synthetic complete medium PMID:20543849
- OPT7: null, homozygous diploid, systematic mutation set, liquid synthetic complete medium PMID:20543849
- ORM1: repressible, homozygous diploid, large-scale survey, under repressive conditions PMID:34764269
- OSH3: null, homozygous diploid, systematic mutation set, liquid synthetic complete medium PMID:20543849; repressible, homozygous diploid, large-scale survey, under repressive conditions PMID:34764269
- OSH4: repressible, homozygous diploid, large-scale survey, under repressive conditions PMID:34764269
- PAD1 (phenylacrylic acid decarboxylase): repressible, homozygous diploid, large-scale survey, under repressive conditions PMID:34764269
- PBP2: repressible, homozygous diploid, large-scale survey, under repressive conditions PMID:34764269
- PBS2: null, homozygous diploid, systematic mutation set, liquid synthetic complete medium PMID:20543849
- PCL1: repressible, homozygous diploid, large-scale survey, under repressive conditions PMID:34764269
- PCL2: null, homozygous diploid, systematic mutation set, liquid synthetic complete medium PMID:20543849
- PCL5: repressible, homozygous diploid, large-scale survey, under repressive conditions PMID:34764269; null, homozygous diploid, systematic mutation set, liquid synthetic complete medium PMID:20543849
- PDE2: repressible, homozygous diploid, large-scale survey, under repressive conditions PMID:34764269
- PDK2: null, homozygous diploid, systematic mutation set, liquid synthetic complete medium PMID:20543849
- PDR6: null, homozygous diploid, systematic mutation set, liquid synthetic complete medium PMID:20543849
- PDX3: repressible, homozygous diploid, large-scale survey, under repressive conditions PMID:34764269
- PEP12: null, homozygous diploid, systematic mutation set, liquid synthetic complete medium PMID:20543849
- PEP7: null, homozygous diploid, classical genetics, liquid YPD or Sabouraud media PMID:17005990; null, homozygous diploid, systematic mutation set, liquid synthetic complete medium PMID:20543849
- PEP8: null, homozygous diploid, systematic mutation set, liquid synthetic complete medium PMID:20543849
- PEX13: null, homozygous diploid, systematic mutation set, liquid synthetic complete medium PMID:20543849
- PEX4: null, homozygous diploid, systematic mutation set, liquid synthetic complete medium PMID:20543849
- PGA1 (Pga1p): repressible, homozygous diploid, large-scale survey, under repressive conditions PMID:34764269
- PGA13: null, homozygous diploid, systematic mutation set, liquid synthetic complete medium PMID:20543849; repressible, homozygous diploid, large-scale survey, under repressive conditions PMID:34764269
- PGA15: repressible, homozygous diploid, large-scale survey, under repressive conditions PMID:34764269
- PGA16: repressible, homozygous diploid, large-scale survey, under repressive conditions PMID:34764269
- PGA17: repressible, homozygous diploid, large-scale survey, under repressive conditions PMID:34764269
- PGA18: null, homozygous diploid, systematic mutation set, liquid synthetic complete medium PMID:20543849; repressible, homozygous diploid, large-scale survey, under repressive conditions PMID:34764269
- PGA19: repressible, homozygous diploid, large-scale survey, under repressive conditions PMID:34764269
- PGA22 (Pga22p): repressible, homozygous diploid, large-scale survey, under repressive conditions PMID:34764269
- PGA25: repressible, homozygous diploid, large-scale survey, under repressive conditions PMID:34764269
- PGA26: repressible, homozygous diploid, large-scale survey, under repressive conditions PMID:34764269
- PGA27: repressible, homozygous diploid, large-scale survey, under repressive conditions PMID:34764269
- PGA28: repressible, homozygous diploid, large-scale survey, under repressive conditions PMID:34764269
- PGA30: repressible, homozygous diploid, large-scale survey, under repressive conditions PMID:34764269
- PGA32: null, homozygous diploid, systematic mutation set, liquid synthetic complete medium PMID:20543849; repressible, homozygous diploid, large-scale survey, under repressive conditions PMID:34764269
- PGA33 (Pga33p): repressible, homozygous diploid, large-scale survey, under repressive conditions PMID:34764269
- PGA34: repressible, homozygous diploid, large-scale survey, under repressive conditions PMID:34764269
- PGA38: repressible, homozygous diploid, large-scale survey, under repressive conditions PMID:34764269
- PGA39: repressible, homozygous diploid, large-scale survey, under repressive conditions PMID:34764269
- PGA4 (1,3-beta-glucanosyltransferase): null, homozygous diploid, systematic mutation set, liquid synthetic complete medium PMID:20543849
- PGA41 (Pga41p): repressible, homozygous diploid, large-scale survey, under repressive conditions PMID:34764269
- PGA43: repressible, homozygous diploid, large-scale survey, under repressive conditions PMID:34764269
- PGA44 (Pga44p): repressible, homozygous diploid, large-scale survey, under repressive conditions PMID:34764269
- PGA45: repressible, homozygous diploid, large-scale survey, under repressive conditions PMID:34764269; null, homozygous diploid, systematic mutation set, liquid synthetic complete medium PMID:20543849
- PGA46: repressible, homozygous diploid, large-scale survey, under repressive conditions PMID:34764269
- PGA48: repressible, homozygous diploid, large-scale survey, under repressive conditions PMID:34764269
- PGA49: null, homozygous diploid, systematic mutation set, liquid synthetic complete medium PMID:20543849
- PGA5: null, homozygous diploid, systematic mutation set, liquid synthetic complete medium PMID:20543849
- PGA53: repressible, homozygous diploid, large-scale survey, under repressive conditions PMID:34764269
- PGA55: null, homozygous diploid, systematic mutation set, liquid synthetic complete medium PMID:20543849; repressible, homozygous diploid, large-scale survey, under repressive conditions PMID:34764269
- PGA57: repressible, homozygous diploid, large-scale survey, under repressive conditions PMID:34764269
- PGA59: repressible, homozygous diploid, large-scale survey, under repressive conditions PMID:34764269
- PGA6: null, homozygous diploid, systematic mutation set, liquid synthetic complete medium PMID:20543849
- PGA60 (Pga60p): null, homozygous diploid, systematic mutation set, liquid synthetic complete medium PMID:20543849; repressible, homozygous diploid, large-scale survey, under repressive conditions PMID:34764269
- PGA61: repressible, homozygous diploid, large-scale survey, under repressive conditions PMID:34764269
- PGA62: repressible, homozygous diploid, large-scale survey, under repressive conditions PMID:34764269
- PGA7: null, homozygous diploid, systematic mutation set, liquid synthetic complete medium PMID:20543849; repressible, homozygous diploid, large-scale survey, under repressive conditions PMID:34764269
- PHO100: null, homozygous diploid, systematic mutation set, liquid synthetic complete medium PMID:20543849
- PHO112: repressible, homozygous diploid, large-scale survey, under repressive conditions PMID:34764269
- PHO15: null, homozygous diploid, systematic mutation set, liquid synthetic complete medium PMID:20543849
- PHO81: null, homozygous diploid, systematic mutation set, liquid synthetic complete medium PMID:20543849
- PHO85 (cyclin-dependent serine/threonine-protein kinase): repressible, homozygous diploid, large-scale survey, under repressive conditions PMID:34764269
- PHR1: repressible, homozygous diploid, large-scale survey, under repressive conditions PMID:34764269; null, homozygous diploid, systematic mutation set, liquid synthetic complete medium PMID:20543849
- PIKALPHA: null, homozygous diploid, systematic mutation set, liquid synthetic complete medium PMID:20543849
- PIM1: repressible, homozygous diploid, large-scale survey, under repressive conditions PMID:34764269
- PIN4: null, homozygous diploid, systematic mutation set, liquid synthetic complete medium PMID:20543849
- PIR1: null, homozygous diploid, systematic mutation set, liquid synthetic complete medium PMID:20543849
- PKH1: null, homozygous diploid, systematic mutation set, liquid synthetic complete medium PMID:20543849
- PKH3: repressible, homozygous diploid, large-scale survey, under repressive conditions PMID:34764269
- PLB3: repressible, homozygous diploid, large-scale survey, under repressive conditions PMID:34764269
- POX18: null, homozygous diploid, systematic mutation set, liquid synthetic complete medium PMID:20543849
- PPG1: null, homozygous diploid, systematic mutation set, liquid synthetic complete medium PMID:20543849
- PPR7: repressible, homozygous diploid, large-scale survey, under repressive conditions PMID:34764269
- PPZ1: null, homozygous diploid, systematic mutation set, liquid synthetic complete medium PMID:20543849
- PRA1: null, homozygous diploid, systematic mutation set, liquid synthetic complete medium PMID:20543849
- PRC2: null, homozygous diploid, systematic mutation set, liquid synthetic complete medium PMID:20543849
- PRD1: repressible, homozygous diploid, large-scale survey, under repressive conditions PMID:34764269
- PRE9: repressible, homozygous diploid, large-scale survey, under repressive conditions PMID:34764269
- PRK1: null, homozygous diploid, systematic mutation set, liquid synthetic complete medium PMID:20543849; repressible, homozygous diploid, large-scale survey, under repressive conditions PMID:34764269
- PRM1: null, homozygous diploid, systematic mutation set, liquid synthetic complete medium PMID:20543849
- PRN1: null, homozygous diploid, systematic mutation set, liquid synthetic complete medium PMID:20543849
- PRN2: null, homozygous diploid, systematic mutation set, liquid synthetic complete medium PMID:20543849
- PRN4: null, homozygous diploid, systematic mutation set, liquid synthetic complete medium PMID:20543849
- PRR2: null, homozygous diploid, systematic mutation set, liquid synthetic complete medium PMID:20543849
- PRX1 (thioredoxin peroxidase): repressible, homozygous diploid, large-scale survey, under repressive conditions PMID:34764269
- PRY1: null, homozygous diploid, systematic mutation set, liquid synthetic complete medium PMID:20543849
- PSF3: repressible, homozygous diploid, large-scale survey, under repressive conditions PMID:34764269
- PST3: repressible, homozygous diploid, large-scale survey, under repressive conditions PMID:34764269; null, homozygous diploid, systematic mutation set, liquid synthetic complete medium PMID:20543849
- PTC1: null, homozygous diploid, systematic mutation set, liquid synthetic complete medium PMID:20543849; repressible, homozygous diploid, large-scale survey, under repressive conditions PMID:34764269
- PTC2 (type 2C protein phosphatase): null, homozygous diploid, systematic mutation set, liquid synthetic complete medium PMID:20543849
- PTC5: null, homozygous diploid, systematic mutation set, liquid synthetic complete medium PMID:20543849
- PTC7: null, homozygous diploid, systematic mutation set, liquid synthetic complete medium PMID:20543849
- PTP1: null, homozygous diploid, systematic mutation set, liquid synthetic complete medium PMID:20543849
- PTP3: null, homozygous diploid, systematic mutation set, liquid synthetic complete medium PMID:20543849
- PTR3: repressible, homozygous diploid, large-scale survey, under repressive conditions PMID:34764269
- PXA1: repressible, homozygous diploid, large-scale survey, under repressive conditions PMID:34764269
- PXA2: repressible, homozygous diploid, large-scale survey, under repressive conditions PMID:34764269
- QCE1: repressible, homozygous diploid, large-scale survey, under repressive conditions PMID:34764269
- QCR10: null, homozygous diploid, classical genetics PMID:36923588
- QCR6: null, homozygous diploid, classical genetics PMID:36923588
